optic neuritis
Rattus norvegicus, Rat Genome Database disease ontology annotations

An optic nerve disease that results in inflammation located in optic nerve which may cause a complete or partial loss of vision.

Identifier: DOID:1210
Synonyms: anterior optic neuritis; neuropapillitis; posterior optic neuritis
Parent terms: is a optic nerve disease
Child terms with annotated genes: autoimmune optic neuritis (1); optic papillitis (8); retinal edema (16); neuromyelitis optica (17)
Evidence codes: IDA direct assay; ISO sequence orthology

Genes annotated directly (14):
- Nefh (neurofilament heavy chain): ISO PMID:29085182 | severity, ISO PMID:15258226
- Cspg4 (chondroitin sulfate proteoglycan 4): ISO PMID:20151287
- Cat (catalase): treatment, ISO PMID:18055782
- Mog (myelin oligodendrocyte glycoprotein): IDA PMID:23860028; ISO PMID:22157536
- Pls1 (plastin 1): ISO from ClinVar
- Ccr5 (C-C motif chemokine receptor 5): ISO PMID:11966770
- Sod2 (superoxide dismutase 2): ISO PMID:17251466
- RT1-Bb (RT1 class II, locus Bb): susceptibility, ISO PMID:9006417
- Plcg2 (phospholipase C, gamma 2): ISO from ClinVar PMID:25741868
- Capn1 (calpain 1): ISO from CTD PMID:23860028
- Gstt1 (glutathione S-transferase theta 1): susceptibility, ISO PMID:19286687
- Aqp4 (aquaporin 4): ISO PMID:22157536 | disease progression, ISO PMID:23024849
- RT1-Db1 (RT1 class II, locus Db1): ISO PMID:22167100
- Gstm1 (glutathione S-transferase mu 1): ISO PMID:19286687

Further genes annotated to more specific terms (35):
- Cd59b (CD59b molecule)
- Nos3 (nitric oxide synthase 3)
- Vps13b (vacuolar protein sorting 13 homolog B)
- Fgf2 (fibroblast growth factor 2)
- Flt1 (Fms related receptor tyrosine kinase 1)
- Gfap (glial fibrillary acidic protein)
- Chit1 (chitinase 1)
- Pus7 (pseudouridine synthase 7)
- Kdr (kinase insert domain receptor)
- Camk2d (calcium/calmodulin-dependent protein kinase II delta)
- Serpinf1 (serpin family F member 1)
- Pten (phosphatase and tensin homolog)
- Cd59b<em1Ask>
- Mmp9 (matrix metallopeptidase 9)
- Ccl2 (C-C motif chemokine ligand 2)
- Tmem208 (transmembrane protein 208)
- C3 (complement C3)
- Chia (chitinase, acidic)
- Clu (clusterin)
- Hgsnat (heparan-alpha-glucosaminide N-acetyltransferase)
- Hnf4a (hepatocyte nuclear factor 4, alpha)
- Epo (erythropoietin)
- Mbp (myelin basic protein)
- Apoh (apolipoprotein H)
- Vegfa (vascular endothelial growth factor A)
- Chi3l1 (chitinase 3 like 1)
- S100b (S100 calcium binding protein B)
- Nefl (neurofilament light chain)
- Hif1a (hypoxia inducible factor 1 subunit alpha)
- Il6 (interleukin 6)
- Ndp (norrin cystine knot growth factor NDP)
- Nlrp3 (NLR family, pyrin domain containing 3)
- Ptpn11 (protein tyrosine phosphatase, non-receptor type 11)
- Il21 (interleukin 21)
- Mir210 (microRNA 210)
